Transcription factor: BPTF (bromodomain PHD finger transcription factor)
Species: Homo sapiens
Database: TransmiR v3, ChIP-seq

Level 1: binding at a predicted promoter (16):
hsa-mir-10392, hsa-mir-12136, hsa-mir-1302-10, hsa-mir-1302-3, hsa-mir-1538, hsa-mir-3128, hsa-mir-3184, hsa-mir-3198-2, hsa-mir-3912, hsa-mir-4442, hsa-mir-4477a, hsa-mir-4521, hsa-mir-4746, hsa-mir-4999, hsa-mir-6799, hsa-mir-6801

Level 2: binding at a promoter supported by high-throughput data (44):
- hsa-mir-3181
- hsa-mir-103a-2
- hsa-mir-4727
- hsa-mir-4749
- hsa-mir-301a
- hsa-mir-609
- hsa-mir-6839
- hsa-mir-1322
- hsa-mir-4306
- hsa-mir-6805
- hsa-mir-636
- hsa-mir-4659a
- hsa-mir-1273d
- hsa-mir-423
- hsa-mir-4729
- hsa-mir-4525
- hsa-mir-4312
- hsa-mir-3651
- hsa-mir-6791
- hsa-mir-4479
- hsa-mir-6793
- hsa-mir-4738
- hsa-mir-637
- hsa-mir-4258
- hsa-mir-3115
- hsa-mir-3162
- hsa-mir-1273c
- hsa-mir-3652
- hsa-mir-3173
- hsa-mir-6516
- hsa-mir-454
- hsa-mir-5697
- hsa-mir-4748
- hsa-mir-30c-1
- hsa-mir-638
- hsa-mir-6859-3
- hsa-mir-4786
- hsa-mir-3940
- hsa-mir-4461
- hsa-mir-30e
- hsa-mir-4639
- hsa-mir-597
- hsa-mir-8055
- hsa-mir-4485
